bleeding diathesis due to thromboxane synthesis deficiency
Homo sapiens, GenCC gene-disease validity submissions

Identifier: MONDO:0013524

Genes (1):
- TBXA2R (thromboxane A2 receptor): moderate (autosomal dominant, Ambry Genetics); limited (unknown, Labcorp Genetics (formerly Invitae)) PMID:19828703 PMID:21342433
